Disease: Focal facial dermal dysplasia type III
Species: Homo sapiens
Database: Orphanet rare diseases and associated genes
Description: Focal facial dermal dysplasia type III (FFDD3) is a rare focal facial dermal dysplasia (FFDD), characterized primarily by congenital bitemporal scar-like depressions and a typical, but variable facial dysmorphism, which may include distichiasis (upper lids) or lacking eyelashes, slanted eyebrows and a flattened and/or bulbous nasal tip and other features such as a low frontal hairline, sparse hair, redundant skin, epicanthal folds, low-set dysplastic ears, blepharitis and conjunctivitis.
Identifier: ORPHA:1807
Parent terms: is a Focal facial dermal dysplasia

Associated genes (1):
- TWIST2 (twist family bHLH transcription factor 2): disease-causing germline mutation(s)
